Organism: Bos taurus
Source: Gene Ontology annotations
Aspect: biological process
Evidence codes: ISS sequence or structural similarity

Genes annotated directly (1):
- NFIB (nuclear factor I B): involved in, ISS

GO term: type II pneumocyte differentiation
The process in which a relatively unspecialized cell acquires specialized features of a type II pneumocyte. A type II pneumocyte is a surfactant secreting cell that contains abundant cytoplasm containing numerous lipid-rich multilamellar bodies.
Identifier: GO:0060510
Synonyms: great alveolar cell differentiation
Parent terms: is a columnar/cuboidal epithelial cell differentiation; is a lung epithelial cell differentiation
